# negative regulation of hematopoietic progenitor cell differentiation (GO:1901533)

Organism: Danio rerio
Source: FishEnrichr library GO Biological Process GeneRIF Predicted zscore
Set type: genes predicted for the term from their co-expression with genes already linked to it

Genes (88):
- cxcr4b (C-X-C motif chemokine receptor 4b)
- tgfb1b (transforming growth factor, beta 1b)
- myb (MYB proto-oncogene, transcription factor)
- ptpn6 (protein tyrosine phosphatase non-receptor type 6)
- caprin2 (caprin family member 2)
- uhrf1 (ubiquitin-like with PHD and ring finger domains 1)
- casp8 (caspase 8, apoptosis-related cysteine peptidase)
- top2a (DNA topoisomerase II alpha)
- poc1b (POC1 centriolar protein B)
- lmo2 (LIM domain only 2 (rhombotin-like 1))
- dtl (denticleless E3 ubiquitin protein ligase adapter)
- mylipa (myosin regulatory light chain interacting protein a)
- itpr3 (inositol 1,4,5-trisphosphate receptor, type 3)
- jak2a (Janus kinase 2a)
- ahctf1 (AT-hook containing transcription factor 1)
- cebp1 (CCAAT/enhancer binding protein (C/EBP) 1)
- micall2a (mical-like 2a)
- pitpnaa (phosphatidylinositol transfer protein, alpha a)
- dnmt1 (DNA methyltransferase 1)
- mmp25b (matrix metallopeptidase 25b)
- irag2 (inositol 1,4,5-triphosphate receptor associated 2)
- fgf23 (fibroblast growth factor 23)
- cnp (2',3'-cyclic nucleotide 3' phosphodiesterase)
- ctsba (cathepsin Ba)
- arl6ip1 (ARL6 interacting reticulophagy regulator 1)
- tlr5b (toll-like receptor 5b)
- lyn (LYN proto-oncogene, Src family tyrosine kinase)
- grna (granulin a)
- wasb (WASP actin nucleation promoting factor b)
- hmmr (hyaluronan mediated motility receptor)
- selp (selectin P)
- mid1ip1l (MID1 interacting protein 1, like)
- gfi1b (growth factor independent 1B transcriptional repressor)
- nsmaf (neutral sphingomyelinase (N-SMase) activation associated factor)
- slc25a25a (solute carrier family 25 member 25a)
- urb2 (URB2 ribosome biogenesis homolog)
- tal1 (T-cell acute lymphocytic leukemia 1)
- llgl1 (LLGL scribble cell polarity complex component 1)
- bmp16 (bone morphogenetic protein 16)
- pak4 (p21 protein (Cdc42/Rac)-activated kinase 4)
- ninl (ninein-like)
- lmo7b (LIM domain 7b)
- jmjd6 (jumonji domain containing 6, arginine demethylase and lysine hydroxylase)
- cybb (cytochrome b-245 beta chain)
- bmp15 (bone morphogenetic protein 15)
- snx5 (sorting nexin 5)
- fli1 (Fli-1 proto-oncogene, ETS transcription factor)
- anln (anillin, actin binding protein)
- sass6 (SAS-6 centriolar assembly protein)
- tlr5a (toll-like receptor 5a)
- slc16a3b (solute carrier family 16 member 3b)
- hspa5 (heat shock protein family A (Hsp70) member 5)
- havcr1 (hepatitis A virus cellular receptor 1)
- fkrp (fukutin related protein)
- blvrb (biliverdin reductase B)
- bmb (brambleberry)
- pik3c2b (phosphatidylinositol-4-phosphate 3-kinase, catalytic subunit type 2 beta)
- inpp5d (inositol polyphosphate-5-phosphatase D)
- myh9a (myosin, heavy chain 9a, non-muscle)
- cebpa (CCAAT enhancer binding protein alpha)
- runx1 (RUNX family transcription factor 1)
- buc (bucky ball)
- mical2b (microtubule associated monooxygenase, calponin and LIM domain containing 2b)
- m6pr (mannose-6-phosphate receptor (cation dependent))
- fam53b (family with sequence similarity 53 member B)
- ca15b (carbonic anhydrase 15b)
- flna (filamin A, alpha (actin binding protein 280))
- pth1a (parathyroid hormone 1a)
- rac2 (Rac family small GTPase 2)
- ambra1b (autophagy and beclin 1 regulator 1b)
- zfpm1 (zinc finger protein, FOG family member 1)
- cap1 (cyclase associated actin cytoskeleton regulatory protein 1)
- med12 (mediator complex subunit 12)
- ncapd2 (non-SMC condensin I complex, subunit D2)
- scinlb (scinderin like b)
- irf6 (interferon regulatory factor 6)
- heatr1 (HEAT repeat containing 1)
- il1b (interleukin 1, beta)
- plk1 (polo-like kinase 1 (Drosophila))
- ccnb2 (cyclin B2)
- mpx (myeloid-specific peroxidase)
- fli1rs (Fli-1 proto-oncogene, ETS transcription factor-related sequence)
- kif11 (kinesin family member 11)
- tnfb (tumor necrosis factor b (TNF superfamily, member 2))
- slc7a3a (solute carrier family 7 member 3a)
- micall2b (mical-like 2b)
- chd8 (chromodomain helicase DNA binding protein 8)
- brca2 (BRCA2 DNA repair associated)
